GO term: cellular response to brain-derived neurotrophic factor stimulus
Species: Bos taurus
Database: Gene Ontology annotations
Description: A process that results in a change in state or activity of a cell (in terms of movement, secretion, enzyme production, gene expression, etc.) as a result of a brain-derived neurotrophic factor stimulus.
Identifier: GO:1990416
Synonyms: cellular response to BDNF stimulus
Parent terms: is a cellular response to nerve growth factor stimulus
Aspect: biological process
Evidence codes: IBA biological aspect of ancestor; IEA electronic annotation; ISS sequence or structural similarity

Genes annotated directly (3):
- WASF1 (WASP family member 1): involved in, ISS
- NTRK2 (neurotrophic receptor tyrosine kinase 2): involved in, IBA
- TMEM108 (transmembrane protein 108): involved in, ISS; IEA
